Organism: Mus musculus
Source: Alliance of Genome Resources disease annotations
Evidence codes: IEA electronic annotation; TAS traceable author statement

Associated genes (1):
- Dync1h1 (dynein cytoplasmic 1 heavy chain 1): implicated via orthology, IEA based on DYN1 (Sce), DYNC1H1 (Hsa) | implicated, TAS (Dync1h1<tm1.1Sjki>) PMID:29379136

Disease: Charcot-Marie-Tooth disease axonal type 2O
A Charcot-Marie-Tooth disease type 2 that has material basis in heterozygous mutation in the DYNC1H1 gene on chromosome 14q32.
Identifier: DOID:0110175
Synonyms: autosomal dominant Charcot-Marie-Tooth disease type 2O; Charcot-Marie-Tooth disease, axonal, autosomal dominant, type 2O; Charcot-Marie-Tooth neuropathy, axonal, type 2O; CMT2O
Parent terms: is a Charcot-Marie-Tooth disease type 2; is a autosomal dominant disease
